Decreased CSF asialotransferrin to transferrin ratio
Homo sapiens, Human Phenotype Ontology gene annotations

The concentration of asialotransferrin relative to that of transferrin in the cerebrospinal fluid (CSF) is below the lower limit of normal.

Identifier: HP:6000447
Parent terms: is a Abnormal CSF protein concentration

Genes with this phenotype in their diseases (1):
- EIF2B5 (eukaryotic translation initiation factor 2B subunit epsilon): leukoencephalopathy with vanishing white matter 5 (OMIM:620315, 7/7)
